# positive regulation of transmission of nerve impulse

Organism: Mus musculus
Source: Gene Ontology annotations
Aspect: biological process
Evidence codes: IBA biological aspect of ancestor; IEA electronic annotation; IMP mutant phenotype; ISO sequence orthology; ISS sequence or structural similarity

Any process that activates, maintains or increases the frequency, rate or extent of transmission of a nerve impulse, the sequential electrochemical polarization and depolarization that travels across the membrane of a neuron in response to stimulation.

Genes annotated directly (7):
- Cartpt (CART prepropeptide): involved in, ISS; IEA; ISO
- Chrnb4 (cholinergic receptor, nicotinic, beta polypeptide 4): involved in, IMP PMID:12606764
- Hcrt (hypocretin): involved in, IBA; ISO; IEA
- Il6 (interleukin 6): involved in, ISO
- Itga2 (integrin alpha 2): involved in, ISO; IEA
- Mtnr1b (melatonin receptor 1B): involved in, ISO
- Tnr (tenascin R): acts upstream of or within, IMP (occurs in optic nerve) PMID:10341229

Further genes annotated to more specific terms (4):
Cntnap2, Pawr, Rapgef4, Gba1

Identifier: GO:0051971
Synonyms: positive regulation of conduction of nerve impulse; up regulation of transmission of nerve impulse; up-regulation of transmission of nerve impulse; upregulation of transmission of nerve impulse
Parent terms: is a positive regulation of cell communication; is a positive regulation of nervous system process; is a regulation of transmission of nerve impulse
Regulates: positively regulates transmission of nerve impulse
Child terms with annotated genes: positive regulation of neuronal action potential (4)
